microRNA: rno-miR-217-5p
Species: Rattus norvegicus
Database: miRDB v6.0
Method: targets predicted by MirTarget, scored from 50 to 100; a score above 80 is most likely real

Predicted targets, score 80 to 90 (35):
- C8h15orf61 (similar to human chromosome 15 open reading frame 61)
- Bicd1 (BICD cargo adaptor 1)
- Zfp347 (zinc finger protein 347)
- Lpar1 (lysophosphatidic acid receptor 1)
- Slc66a3 (solute carrier family 66 member 3)
- Myef2 (myelin expression factor 2)
- Tbca (tubulin folding cofactor A)
- Zcchc2 (zinc finger CCHC-type containing 2)
- Gpr15 (G protein-coupled receptor 15)
- Palb2 (partner and localizer of BRCA2)
- Dennd6a (DENN domain containing 6A)
- Runx2 (RUNX family transcription factor 2)
- Crls1 (cardiolipin synthase 1)
- Bbs5 (Bardet-Biedl syndrome 5)
- Kctd9 (potassium channel tetramerization domain containing 9)
- Tab1 (TGF-beta activated kinase 1/MAP3K7 binding protein 1)
- Giot1 (gonadotropin inducible ovarian transcription factor 1)
- Slc6a17 (solute carrier family 6 member 17)
- Baiap2l1 (BAR/IMD domain containing adaptor protein 2 like 1)
- Dnaja1 (DnaJ heat shock protein family (Hsp40) member A1)
- Ubl3 (ubiquitin-like 3)
- Yipf6 (Yip1 domain family, member 6)
- 4933405O20Rikl (RIKEN cDNA 4933405O20 gene like)
- Abcd2 (ATP binding cassette subfamily D member 2)
- Dnajc6 (DnaJ heat shock protein family (Hsp40) member C6)
- Tmem47 (transmembrane protein 47)
- Kcnh5 (potassium voltage-gated channel subfamily H member 5)
- Psip1 (PC4 and SRSF1 interacting protein 1)
- Extl2 (exostosin-like glycosyltransferase 2)
- Zfand2a (zinc finger AN1-type containing 2A)
- Vsnl1 (visinin-like 1)
- Zcrb1 (zinc finger CCHC-type and RNA binding motif containing 1)
- Fgfr2 (fibroblast growth factor receptor 2)
- Znf57l (zinc finger protein 57 like)
- Ythdc1 (YTH N6-methyladenosine RNA binding protein C1)

Predicted targets, score 90 to 100 (25):
Adgrb3, Appbp2, Atp1b1, Ezh2, Foxo1, G6pc1, Gpm6a, Hivep3, Hspa9, Itga6, Med17, Mgat4a, Nap1l2, Olr1, Peg3, Porcn, Ppm1d, Rbsn, Slc38a2, Slc40a1, Snapc1, Stt3a, Usp6nl, Zbtb6, Zfp709l1

Transcript models since retired from RefSeq, score 80 or more (1):
NM_001014170
